transmembrane transport (GO:0055085)
Danio rerio, FishEnrichr library GO Biological Process GeneRIF Predicted zscore

Set type: genes predicted for the term from their co-expression with genes already linked to it

Genes (92):
abrab atf6 atp6v0ca bace2 camk1gb cdc14aa cep290 chrna6 clcn2b crb1 csrp1a dclk2a diaph2 draxina egfra elovl4b epas1b fscn2b gas2l3 gatd3l gja10b gja4 gli2a gna13a gnb1a
hs3st3l igf3 inhbab itgb8 jag1b kita kitlga klf2a ldb2a lef1 lhx4 loxl3b lrp2a marchf8 mespaa mitfa mkxa mul2 musk myod1 ncor1 ndrg1b nphs1 nr5a1a nrl
opn1lw1 opn4.1 otx2b pax6b pcdh15a pde6c pdgfrb pdha1b pdlim5a pmela pmelb pomk prnpa rbp3 reep6 rho rhol scinla scube1 sfrp5 shhb six1b six7 slc24a5 slc39a10
slc45a2 slc6a9 smad7 smyd1a spns2 srgap2 thrb tll1 tp53bp2b tshz3b tspan36 unc119a1 vax1 vax2 vps39 wnt9a znf385c
